GO term: mitochondrial calcium ion homeostasis
Species: Aspergillus nidulans FGSC A4
Database: Gene Ontology annotations
Description: Any process involved in the maintenance of an internal steady state of calcium ions within the cytoplasm of a cell or between mitochondria and their surroundings.
Identifier: GO:0051560
Synonyms: calcium ion homeostasis in mitochondria; calcium ion homeostasis in mitochondrion; mitochondrial calcium ion concentration regulation; regulation of calcium ion concentration in mitochondria; regulation of calcium ion concentration in mitochondrion; regulation of mitochondrial calcium ion concentration
Parent terms: is a intracellular calcium ion homeostasis
Aspect: biological process
Evidence codes: IBA biological aspect of ancestor; IEA electronic annotation

Genes annotated directly (1):
- ANIA_10250 (uncharacterized protein): involved in, IBA; IEA
